Organism: Escherichia coli K-12
Source: Gene Ontology annotations
Aspect: molecular function
Evidence codes: IDA direct assay

Genes annotated directly (2):
- rayT (REP-associated tyrosine transposase): enables, IDA PMID:22199259; IDA PMID:22885300
- ybcN (DNA base-flipping protein): enables, IDA PMID:18084297

GO term: bubble DNA binding
Binding to DNA segment that contains a bubble. A bubble occurs when DNA contains a region of unpaired, single-stranded DNA flanked on both sides by regions of paired, double-stranded DNA.
Identifier: GO:0000405
Parent terms: is a DNA secondary structure binding
